Organism: Homo sapiens
Source: ChEA3 tissue library, circulatory
Content: genes co-expressed with the factor in samples of this tissue

Co-expressed genes (300):
SCTR, CCDC157, ELOBP2, CTD-3193K9.1, ATP1B4, IGHVII-44-3, AP006285.1, AP006285.2, GZMK, RPL31P50, RPS20P21, MIA, CTB-2L9.1, RP11-402P6.3, RP11-402P6.4, AL049758.2, ADAM1B, CTD-2186M15.1, WFDC8, AP001052.1, RP5-1106E3.1, PIK3R6, RPS27P25, RPL17P2, RP11-19G24.2,
FAUP2, CTC-340A15.1, ASZ1, AC079741.2, ODCP, RP11-25I15.1, RPS20P24, CTD-2218G20.1, RPL34P1, ANKRD39, RP3-507I15.1, RPL10P14, MORF4L1P5, RP11-346C16.4, RP11-644F5.15, RP5-1052M9.1, RPS27P14, CTC-209L16.1, RP11-20O24.1, RPL34P3, AC019129.1, STMND1, AC007347.1, ZSCAN10, RPL17P51,
RPL3P13, SUN3, RPL23AP89, RP11-332E4.1, RP11-377K22.2, RP11-496H15.2, RP11-415I12.1, AL645728.1, NEU4, UGT2B4, ZEB2P1, AC098614.1, RPL37AP8, RPL37P25, ASIC4, RP11-351E7.2, RP11-1042B17.2, RP11-445N18.3, RPL34P31, ABHD6, RP11-347C18.1, RP11-67P15.1, RP11-57C19.2, RPL23AP27, RP11-416H1.1,
LINC03040, RPS20P2, RP11-302F12.1, AC093826.1, RPS18P13, DTHD1, SLIRP-OT1, RPS3AP42, OR4A14P, RPL17P22, NBPF17P, CALCB, RPL23AP69, AC013429.5, RPL37P4, RP11-405L18.4, RP4-654H19.2, RPS27P22, RP11-345J4.6, CALM1P1, MAGEB10, RPS5P2, AC073610.5, RPL7P29, RP11-289K10.1,
AC079922.2, GNGT2, RPL36AP55, DBIP1, RP1-232L24.1, SPATA31A7, RP5-837I24.5, RPS15AP16, AC145141.1, RP11-325E5.4, RP11-435F13.2, EXD1, RNASE10, RP11-507M3.1, AC131263.1, CTB-1048E9.7, RPL34P34, AC002075.4, RP11-10F11.4, AL928654.7, RP11-1079K10.1, RP11-347C12.3, PAEP, ZNF157, AC090602.2,
RPL13AP20, FAR2P3, RPL11P5, RPS7P6, PIWIL1, RP11-486A14.1, CTD-3214H19.12, WNT10A, FASLG, P2RY10, CTD-2301A4.1, CTB-47B8.1, H3P44, AC013404.1, FGF22, SAP18P2, TTLL9, MOG, LIN28B, RP11-553E24.1, RPSAP21, AC004953.1, RP11-227H15.7, SLC36A3, ZNF767P,
RUNX3, AC098831.4, PBX4, RPL13AP7, AC016691.2, RP11-53I6.1, RP11-69L16.5, RP11-339A11.1, AL355480.4, TPSB2, GJB2, RP11-1085N6.1, RP3-476K8.4, AP000936.1, RPL41P2, RP11-254A17.1, RP1-102E24.9, AC079767.3, RPL34P6, PTMAP8, AC009413.2, AC111155.1, COQ10A, RP11-543P15.1, RPL21P43,
SLC39A5, RP11-216N21.2, EEF1DP6, RP11-120J4.1, RP11-79E3.1, RPL10P3, AC010677.5, RP11-438P9.1, RP11-543B16.1, HNF1A, RP3-423B22.5, RP11-8P13.1, RP1-249H1.3, COX7A2P2, RP11-1042B17.1, ASNSP4, AKNA, FTLP6, AC093106.6, VSNL1, RPS17P2, RPL32P28, RP11-344H11.5, RP11-57G22.1, TMPRSS7,
RP11-166B14.1, BIK, AC093716.1, RP4-633I8.3, PHOSPHO2, RPS27P23, NCF1C, RPL23AP46, AC093142.2, ATP5MKP1, RPL21P126, RP11-147K6.2, RP11-165H4.2, RP11-6C10.1, RPL19P14, RP11-383G6.4, CD247, HMGN2P10, IGHVII-23-1, PA2G4P4, RP11-360O19.5, RPS3P1, PLA2G2C, RP11-483G21.3, RP11-191L9.5,
RPS20P1, RPL21P13, RP11-302F12.4, RP11-325O24.5, RP11-388B24.4, CTD-2061E19.1, RP11-195C7.2, DMBX1, RP11-269C4.1, RPL7P60, RPL34P18, CTD-2623N2.3, SRRM1P3, RP11-531F16.3, SH2D2A, RP11-389O22.4, C2orf80, LMNTD1, RPSAP12, P2RY8, RPL36AP45, RPL23AP77, BATF, AP000354.2, RP11-466F5.6,
RP11-216P16.6, UPK1B, RP11-174N3.4, RP11-213N20.1, EIF4A1P13, RP11-674I16.2, NIFKP3, RPL31P28, RPL36AP10, RP11-548H18.2, RP11-690D19.1, RPL23AP19, RPL36P18, STAT4, SPMIP5, RP1-76C18.1, RP11-764I5.1, RP1-180M12.1, FAM178B, NICOL1, RP11-316J7.4, RP11-193H5.8, RPL29P28, RPL39P, CIR1P1,
RPL31P3, WHRN, RP11-291H24.1, RP5-1174J21.1, ACER1, PSMA6P2, RP11-346C16.1, RP11-447H19.4, RPL23AP38, RP11-218F4.2, EREG, RP11-851M3.1, RP13-130D24.1, CYP17A1, RP11-390K5.1, RPL39P18, NBPF2P, AC072052.7, RPL23AP73, CORO1A, RP11-463H24.1, ZNF181, CD5, AK7, AC012671.2

Transcription factor: ZNF599 (zinc finger protein 599)
